# MAZ IMR90 HG19

Organism: Homo sapiens
Source: ChEA3, ENCODE ChIP-seq library
Content: genes bound by the factor in one ENCODE ChIP-seq experiment

Putative targets (1850):
AARS1, ABAT, ABCA5, ABCB8, ABCB9, ABCC3, ABCD3, ABHD13, ABHD17B, ABHD17C, ABI3, ABL2, ABLIM2, ABTB1, ABTB3, ACAD8, ACAT2, ACER3, ACO1, ACSL1, ACSL3, ACTL6B, ACTR2, ACTR8, ADAM11,
ADAM15, ADAM19, ADAM22, ADAM23, ADAM9, ADAP1, ADAT2, ADAT3, ADCY9, ADRM1, AFG1L, AGAP11, AGFG1, AGFG2, AGO2, AGPAT3, AGTPBP1, AHCYL2, AHSA2P, AIG1, AIMP2, AIRE, AKAP17A, AKAP5, AKAP9,
ALDH6A1, ALG10B, ALG2, ALG3, ALG9, ALKBH4, AMZ2, ANAPC1, ANAPC13, ANAPC4, ANK2, ANKDD1A, ANKMY1, ANKRD13D, ANKRD26, ANKRD27, ANKRD31, ANKRD33B, ANKRD37, ANKRD40, ANKS1A, ANXA2P2, AP1AR, AP1B1, AP1S3,
AP3D1, AP3S1, AP4E1, AP4M1, APAF1, APBA1, APBB2, APEH, APH1B, APLN, APLP1, APOBEC3B, APOO, APOOL, AQR, ARF4, ARF6, ARFGEF2, ARFGEF3, ARFIP1, ARFRP1, ARHGAP11A, ARHGAP12, ARHGAP21, ARHGAP22,
ARHGAP24, ARHGAP5, ARHGEF17, ARID2, ARID3B, ARID4B, ARL2, ARL2-SNX15, ARL2BP, ARL3, ARL4A, ARL5B, ARL6IP6, ARMC10, ARMC6, ARMC7, ARPC1A, ARPC2, ARPP19, ARRB2, ARRDC1, ARRDC3, ARRDC4, ART5, ARV1,
ARVCF, ASB16, ASB7, ASCC2, ATF7, ATG10, ATG14, ATG16L2, ATG2A, ATMIN, ATP11A, ATP1B3, ATP5F1D, ATP5F1E, ATP5MF, ATP5MF-PTCD1, ATP5PF, ATP6V0D1, ATP6V1D, ATP6V1H, ATP7A, ATP9B, ATXN1L, ATXN7L1, AUH,
AVL9, AXIN1, BASP1, BBS4, BBS9, BCAN, BCAS4, BCKDHA, BCL2L11, BDKRB2, BDNF-AS, BICC1, BICD1, BIRC5, BLMH, BLOC1S3, BMAL1, BMF, BMI1, BMP2K, BMP4, BMS1P4, BNIP3, BPHL, BPNT1,
BRD3OS, BRD7, BRI3, BRPF1, BSN, BSN-DT, BTBD7, BTRC, BUD13, BYSL, BZW1, C1GALT1C1, C1QBP, C1QL4, C1QTNF6, C1R, C2CD2, C2CD3, CACHD1, CACNB2, CADM4, CAGE1, CALB1, CALCOCO1, CALR,
CAMK1D, CAMKMT, CAMLG, CAMTA1, CAPN5, CAPRIN2, CAPS, CARMIL1, CARMIL2, CARS2, CASC2, CASP2, CASP9, CASTOR3P, CBFA2T2, CBLL1, CBR1, CCDC102B, CCDC15, CCDC169, CCDC169-SOHLH2, CCDC24, CCDC34, CCDC77, CCDC82,
CCDC88C, CCN4, CCNDBP1, CCNG1, CCNG2, CCNI, CCNJL, CCNQ, CCNT1, CCNT2, CCNYL1, CCT6A, CCZ1, CD151, CD302, CD63, CD99P1, CDC123, CDC25C, CDC34, CDC42BPB, CDC7, CDH11, CDH15, CDH2,
CDH24, CDK11A, CDK11B, CDK13, CDK2AP2, CDK5RAP3, CDK7, CDK9, CDKN3, CDT1, CELF4, CELF5, CELF6, CENPW, CEP104, CEP126, CEP135, CEP192, CEP41, CEP43, CEP70, CEP83, CFAP43, CFAP57, CFAP92,
CFL1P1, CGN, CGRRF1, CHAD, CHCHD6, CHD6, CHD8, CHFR, CHIC1, CHKA, CHKB, CHKB-CPT1B, CHN1, CHP1, CHRNA5, CHTF8, CIAO3, CIMAP1C, CISD2, CISH, CITED2, CKAP2L, CLIP4, CLNS1A, CLPTM1L,
CLTCL1, CMC4, CMTM4, CNEP1R1, CNOT1, CNOT12, CNOT7, COIL, COL18A1, COL24A1, COMMD1, COMMD8, COPG2, COPS4, COQ8B, CORO2A, CORO2B, COTL1, COX4I1, CPAP, CPEB4, CPLANE2, CPLX1, CPLX3, CPNE2,
CPNE4, CPOX, CPQ, CPSF1, CPSF3, CRADD, CRBN, CRELD2, CRISPLD2, CRK, CRLS1, CRNDE, CRTC1, CRYAB, CSAD, CSGALNACT2, CST3, CSTB, CTDNEP1, CTDP1, CTDSP1, CTDSPL2, CTF1, CTNNBIP1, CTSZ,
CTU1, CTU2, CWC15, CWC25, CX3CL1, CXCL2, CYB561D2, CYC1, CYP39A1, CYRIB, DAGLA, DARS1, DCBLD2, DCDC1, DCK, DCP1B, DCTN4, DDB1, DDHD1, DDOST, DDX11L2, DDX12P, DDX19A, DDX39A, DDX41,
DDX50, DEDD, DENND11, DENND6B, DEPDC5, DFFA, DFFB, DGKD, DHCR7, DHDDS, DHFR, DHODH, DHRS1, DHTKD1, DHX35, DHX38, DIPK1A, DISP2, DISP3, DLD, DLL4, DMAC2L, DMXL2, DNA2, DNAAF10,
DNAJC13, DNAJC16, DNAJC24, DNAJC28, DNAL4, DNALI1, DNM3OS, DNMBP, DOC2A, DPCD, DPP7, DPY19L3, DR1, DRAM1, DRD4, DSN1, DTWD1, DTX3L, DUS2, DUSP23, DUSP7, DUT, DVL2, DXO, DYNC2I1,
DYNLRB2, DZIP3, E2F2, ECD, EDC3, EEA1, EEF1A2, EEF1AKMT1, EEF1AKMT2, EEF1D, EEF2KMT, EEIG1, EFCAB14, EFCAB6, EFNB1, EFNB3, EGLN2, EGLN3, EHMT1, EID3, EIF1B, EIF1B-AS1, EIF2AK2, EIF2B1, EIF2B4,
EIF3J, EIF3M, EIF4E2, EIF4ENIF1, EIF4H, EIF6, EIPR1, ELMO2, ELOB, ELOC, ELOF1, ELOVL2, EMC4, EMC8, EMD, EMID1, EML1, EML5, ENGASE, ENTPD3-AS1, ENTPD5, EPC2, EPG5, EPS8, ERCC1,
ERCC3, ERCC6, ERGIC3, ERI3, ERMAP, ERP44, ESR2, ESRRA, ETFRF1, ETV2, EXO1, EXOC7, EXOSC10, EXOSC4, EXPH5, F2R, FAAH, FADS2, FAF2, FAHD2A, FAM124A, FAM135A, FAM149B1, FAM161A, FAM3A,
FAM3C, FAM43A, FAM53A, FAM81A, FAM86C2P, FAM86DP, FAM86EP, FANCG, FANCI, FARS2, FARSB, FAS, FASN, FASTKD3, FASTKD4, FBXL13, FBXO11, FBXO15, FBXO16, FBXO17, FBXO38, FBXO5, FBXW8, FBXW9, FCHO1,
FDPS, FGFR4, FHIP1B, FLT3LG, FLVCR2, FLYWCH2, FN1, FN3K, FN3KRP, FNBP1, FNIP1, FOXA3, FPGT, FPGT-TNNI3K, FRA10AC1, FRG1, FRMD6-AS1, FRS3, FSD1, FTCDNL1, FUNDC1, FUS, FUZ, FYRD1, FZD1,
FZD9, G2E3, G3BP1, GAB1, GALK2, GALNS, GALNT11, GANAB, GARRE1, GART, GAS2L1, GAS5, GAS7, GATAD2B, GATB, GATC, GATD1, GCA, GCDH, GCLM, GCN1, GDAP1L1, GDE1, GDF6, GDI1,
GEM, GEMIN7, GET3, GFM2, GFOD3P, GFPT1, GFRA2, GGCT, GHITM, GINS1, GINS2, GINS4, GJA1, GK, GLI4, GLMN, GMDS, GNA11, GNAO1, GNAS-AS1, GNG8, GNPAT, GNPTG, GOLGA2, GPALPP1,
GPAT4, GPKOW, GPM6B, GPN3, GPR137C, GPR160, GPR162, GPR20, GPR3, GPR37, GPR37L1, GPS1, GRAMD1A, GRHL1, GRK2, GSPT2, GSTCD, GSTZ1, GSX1, GTF2A2, GTF2H3, GTF2I, GTF3C1, GTF3C5, GTSE1,
GUSBP4, H6PD, HACD4, HAR1B, HAUS5, HBP1, HCFC1, HDAC1, HDHD5-AS1, HECTD2, HELQ, HELZ2, HEXA, HEY2, HGF, HHEX, HHIP, HIBCH, HIGD1A, HIGD2B, HINFP, HINT2, HIRA, HLA-L, HMBOX1,
HMGCL, HNRNPA1L2, HNRNPA3, HNRNPD, HNRNPDL, HNRNPH2, HOMER1, HOOK3, HOXA4, HPCA, HPS1, HPS4, HPS5, HRAS, HRH1, HRH3, HS1BP3, HSD11B2, HSD17B14, HSDL2, HSF1, HSP90AA1, HSP90AB1, HSPA12A, HSPA14,
HSPA1L, HSPA2, HSPA5, HSPB6, HSPE1, HSPE1-MOB4, HTRA1, HUNK, HYAL3, ICAM4, ICE1, ICMT, IDH3A, IDH3G, IDS, IFI27L2, IFITM2, IFNAR1, IFRD1, IFT122, IFT27, IFT56, IFT74, IFT81, IFT88,
IGSF3, IL11RA, IL12A, ILK, IMPACT, INAFM1, INHBE, INO80, INTS12, IP6K1, IPMK, IPO9, IRAK1, IRAK4, IRF4, ISCA1, ISOC1, IST1, ISYNA1, ITFG1, ITGA11, ITGB3, ITPK1, ITPR1, ITSN1,
JADE2, JAGN1, JAZF1, JMJD4, JOSD2, JPH2, JRKL, KANK2, KAT2A, KBTBD7, KCMF1, KCNC4, KCNH4, KCNH6, KCNJ11, KCNS2, KCNT1, KCTD13, KCTD5, KCTD6, KCTD7, KDELR3, KDM1B, KGD4, KHSRP,
KIAA2013, KIF13A, KIF14, KIF16B, KIF1C, KIF21A, KIF5C, KIF9, KIZ, KLF3, KLHL18, KLHL22, KLHL28, KLHL5, KNDC1, KRABD3, KTN1, KYAT3, LDHA, LDOC1, LENG1, LEPR, LGR4, LHFPL5, LHX3,
LHX6, LIAS, LIG1, LIG4, LIMCH1, LIMK2, LIMS1, LIN54, LIN7B, LIN7C, LINC00235, LINC00240, LINC00475, LMAN2L, LMBRD2, LMLN, LMO4, LMTK1, LNPEP, LPCAT4, LPIN1, LRATD2, LRIG1, LRP6, LRRC1,
LRRC24, LRRC27, LRRC4C, LRRC59, LRRC71, LRRC8E, LRRIQ3, LRWD1, LSAMP, LSM1, LSM14A, LSM14B, LTBR, LUC7L3, LY6K, LYRM7, MACROD1, MAFG, MAGI2, MAGOH, MAN2B2, MAN2C1, MANEAL, MAP1A, MAP1LC3B,
MAP2, MAP2K7, MAP3K10, MAP3K13, MAP3K3, MAP4K2, MAP4K4, MAP6D1, MAPK1, MAPKAP1, MAPKAPK3, MARCHF2, MARCHF7, MARCHF8, MAST3, MAT2A, MATCAP2, MATN3, MAX, MAZ, MBD2, MBD6, MBTPS2, MCM3, MCRS1,
MDM4, MDN1, MED13, MED14, MED16, MED17, MED18, MED21, MEGF8, MELK, MERTK, MESD, METAP1, METTL1, METTL13, METTL21A, METTL27, METTL3, MFAP4, MFN2, MFSD6, MGMT, MICOS10, MIMS2, MIR1470,
MIR1915, MIR199A1, MIR199B, MIR23A, MIR2861, MIR3180-4, MIR31HG, MIR4449, MIR449C, MIR4665, MIR4707, MIR4785, MIR639, MIR762, MIS18A, MKRN2, MLEC, MLYCD, MMAA, MMP17, MMS19, MMS22L, MOB1B, MOB3B, MOCOS,
MPI, MPST, MRPL12, MRPL15, MRPL28, MRPL33, MRPL39, MRPL41, MRPL44, MRPL45, MRPL45P2, MRPL48, MRPS14, MRPS26, MRPS31, MRPS35, MRPS9, MSANTD4, MSC, MSL1, MTA2, MTCP1, MTERF2, MTHFSD, MTRR,
MTSS1, MVB12A, MVD, MXD1, MYBL1, MYCBP, MYCBPAP, MYORG, N4BP3, NAA10, NAA35, NAA80, NAB1, NABP2, NAF1, NAGA, NALF1, NANOS1, NARS1, NBEA, NBEAL2, NCBP1, NCK1, NCKIPSD, NDN,
NDUFA12, NDUFAF1, NDUFB11, NDUFB7, NECTIN1, NEDD4, NEO1, NEURL1B, NEURL2, NFASC, NFE2, NFE2L1, NFE2L3, NFIL3, NFKB1, NFKBIB, NFX1, NHERF1, NIFK, NIT1, NLN, NMUR1, NOC3L, NOC4L, NOG,
NOL3, NOM1, NOP53, NOP56, NOX5, NPEPPS, NPM3, NPTN, NQO2, NR4A3, NRN1L, NSA2, NSDHL, NSL1, NSMCE2, NSUN6, NT5C3A, NT5DC1, NTHL1, NUB1, NUCB2, NUDT22, NUDT8, NUF2, NUMA1,
NUP155, NUP160, NUP214, NUPR1, NUTF2, NVL, NYNRIN, OAZ2, OCRL, ODF2L, OGDHL, OLA1, OPTN, ORAI3, ORC6, ORMDL2, OSBPL6, OSBPL7, OSR1, OSTM1, OTUB2, OTUD6B, OTULINL, OXSR1, PACS2,
PAFAH2, PAICS, PAK4, PALM2AKAP2, PARK7, PARL, PARN, PARP10, PARP16, PARP4, PATL1, PAWR, PAXIP1, PBK, PCBD2, PCED1A, PCIF1, PCMTD1, PCMTD2, PCNT, PCNX2, PCSK7, PCYOX1, PCYOX1L, PCYT1A,
PDGFC, PDHA1, PDIA6, PDRG1, PDXDC1, PECR, PEMT, PET117, PEX11A, PEX11B, PEX16, PFDN2, PGAM1, PGAM5, PGK1, PGM2, PGP, PHIP, PHKA2, PHOSPHO1, PHOSPHO2, PIAS4, PIGM, PIGP, PIGX,
PIGY, PIH1D2, PIK3R1, PILRB, PIN1, PIP4P1, PITHD1, PITPNB, PITPNM1, PITX3, PKN2, PKP3, PLA2G12A, PLA2G15, PLAGL2, PLAT, PLCE1, PLCL2, PLCXD2, PLEKHA4, PLEKHF1, PLEKHH2, PLEKHJ1, PLEKHM3, PLIN2,
PLK3, PLLP, PLPBP, PLS1, PLXNB3, PLXND1, PMAIP1, PML, PNMA1, PNMA8B, PNPLA7, PNRC2, PODXL2, POLB, POLD1, POLDIP2, POLE, POLE4, POLL, POLR1A, POLR1H, POLR2A, POLR2D, POLR2F, POLR2J3,
POLR2J4, POLR3K, POMT2, POP4, POPDC1, PORCN, PPA1, PPARGC1B, PPAT, PPFIA3, PPFIBP1, PPM1G, PPP1R13B, PPP1R14A, PPP1R3D, PPP2R5B, PPP3CC, PPP4R1, PPP4R3A, PPP6R1, PRAF2, PRC1, PRCD, PRDM10, PRDX3,
PRDX4, PRELID2, PREPL, PRIM2, PRKAA1, PRKAB1, PRKACA, PRKAG1, PRKCD, PRKCH, PRKCSH, PRKRIP1, PRKX, PRMT3, PROCR, PROSER1, PRPF39, PRR13, PRR14, PRRT4, PRRX2, PRTFDC1, PRTG, PSAT1, PSMA3,
PSMB7, PSMD6, PSMD9, PSME1, PSME3, PTBP3, PTCD3, PTDSS2, PTGER4, PTGES, PTGFRN, PTK7, PTPN18, PTPN23, PTPRE, PTRHD1, PTX3, PUDP, PURB, PVT1, PWP1, PYCR1, PYGB, PYGL, PYGO2,
PYROXD2, QTGAL, R3HDM4, RAB11FIP4, RAB15, RAB20, RAB2A, RAB31, RAB40C, RAB8B, RABL2A, RABL3, RAD21L1, RAD51AP2, RAD51C, RAET1G, RALGPS1, RANBP2, RARG, RARS1, RARS2, RASA1, RASA2, RASGEF1B, RASGEF1C,
RASL10B, RAVER2, RBFA, RBL1, RBM10, RBM11, RBM18, RBM23, RBM28, RBM34, RBM42, RBMXL1, RBSN, RBX1, RCBTB2, RCC1L, RCE1, RDH10, RECQL4, REL-DT, RELCH, RELL1, RERE, RETREG3, RFX3,
RHBDL2, RHOG, RHPN2, RIPK2, RMND5B, RND1, RNF114, RNF121, RNF144A, RNF166, RNF169, RNF207, RNF224, RNF26, RNF32, RNH1, RNPS1, RNU11, ROPN1L, RPA1, RPAIN, RPAP1, RPAP2, RPGR, RPIA,
RPL13A, RPL13AP5, RPL23AP7, RPL24, RPL3, RPL35, RPL9, RPS16, RPS26, RPS27L, RPS6KA3, RPS6KB2, RPSA2, RPUSD4, RRN3, RRP1B, RRP7A, RRS1, RSPH1, RSU1, RTF1, RTL5, RTN4IP1, RTTN, RUNDC1,
RUSC2, RUVBL1, RWDD3, RXYLT1, S100PBP, SACM1L, SAMD14, SAMM50, SAP30, SASS6, SCARA3, SCARB1, SCD5, SCLY, SCN1B, SCN4B, SCN5A, SCO1, SDF2, SDF2L1, SDHC, SDSL, SEC11A, SEC11C, SEC23A,
SEC24B, SEC24C, SEC61A1, SEL1L, SELENOI, SELENOK, SEMA5A, SEMA6A, SEMA6C, SEMA7A, SENP2, SEPTIN10, SEPTIN11, SEPTIN7P2, SEPTIN7P9, SERHL2, SETD6, SETX, SF3A1, SF3A3, SF3B1, SF3B2, SGCB, SGSH, SGSM1,
SGTB, SH2D5, SH3BGRL3, SH3BP2, SH3BP4, SH3BP5L, SH3GLB2, SH3PXD2A, SH3RF1, SHC2, SHISAL2A, SHKBP1, SHPRH, SIK1, SIK3, SIRAL1, SIX5, SKA1, SKAP2, SKIC8, SLAIN2, SLC10A3, SLC15A4, SLC16A5, SLC16A9,
SLC17A5, SLC1A4, SLC20A1, SLC25A10, SLC25A20, SLC25A23, SLC25A25, SLC25A27, SLC25A40, SLC25A43, SLC25A45, SLC25A51, SLC25A53, SLC26A11, SLC27A3, SLC2A10, SLC2A4, SLC30A1, SLC30A9, SLC35E1, SLC35E2B, SLC37A2, SLC38A10, SLC39A13, SLC43A3,
SLC44A3, SLC4A4, SLC66A1, SLC7A5P1, SLC7A5P2, SLC8B1, SLC9A8, SLC9B1, SLU7, SLX4, SLX9, SMAD5, SMAGP, SMC3, SMCHD1, SMIM10L2B, SMIM11, SMO, SMPD1, SMPD3, SMUG1, SMYD4, SNAPC3, SNED1, SNF8,
SNHG10, SNORA50C, SNORD95, SNRNP27, SNRPD1, SNTA1, SNX15, SNX17, SNX21, SNX32, SNX6, SNX7, SNX8, SOBP, SOCS4, SOWAHD, SOX5, SP2, SPA17, SPAG16, SPAG9, SPARC, SPATA2L, SPEF2, SPESP1,
SPIDR, SPIN1, SPNS2, SPOCD1, SPON1, SPRYD4, SPTLC1, SPTY2D1, SQLE, SRRD, SRRM3, SS18L2, SSBP1, SSH3, SSRP1, ST13, ST3GAL5, ST7-OT4, STAG2, STAG3L4, STARD8, STIL, STIMATE, STIMATE-MUSTN1, STK11IP,
STK32C, STK4, STOML1, STRBP, STRN4, STX5, SUCLA2, SUCLG1, SUDS3, SUGP2, SUPT3H, SUPT6H, SURF1, SURF6, SUSD4, SUV39H1, SUV39H2, SUZ12, SVOP, SYNDIG1L, SYT2, SYTL1, TACO1, TAF1, TAF10,
TAF11, TAF1B, TAF1C, TAF2, TAF5L, TAF6, TAF9B, TAOK2, TARDBP, TARS3, TATDN3, TBC1D14, TBC1D2, TBC1D2B, TBC1D4, TBCD, TBCK, TBL1XR1, TBX5, TCFL5, TCTA, TDG, TDP2, TEAD2, TECPR1,
TECR, TEFM, TEKT2, TENT5B, TEP1, TESMIN, TET2, TEX22, TEX261, TFAM, TFB1M, TFE3, TGFBRAP1, TGM2, THAP4, THNSL1, THSD1P1, TIGD3, TIMM8A, TIPE1, TJP1, TK1, TKFC, TLCD2, TLE4,
TLR2, TM2D1, TM2D3, TMA7, TMC7, TMED1, TMED10, TMED4, TMEM106C, TMEM108, TMEM121, TMEM127, TMEM131, TMEM135, TMEM141, TMEM143, TMEM14A, TMEM14B, TMEM167A, TMEM169, TMEM177, TMEM186, TMEM240, TMEM255B, TMEM39A,
TMEM39B, TMEM53, TMEM63B, TMEM64, TMEM80, TMEM86A, TMEM87A, TMEM94, TMEM97, TMEM9B, TMPPE, TMUB2, TMX2, TMX2-CTNND1, TNFSF12, TNFSF12-TNFSF13, TNIP2, TOMM22, TOMM40, TONSL, TOP3A, TOR1A, TOR1AIP1, TOR2A, TOX4,
TP53INP1, TPGS1, TPK1, TPM2, TPM4, TPPP, TPPP3, TPR, TPRG1L, TPT1, TRAF7, TRAPPC4, TRAPPC8, TRHDE, TRIAP1, TRIL, TRIM11, TRIM13, TRIM14, TRIM33, TRIM52, TRIM56, TRIM8, TRIP4, TRIP6,
TRIT1, TRMT10B, TRMT2A, TRPT1, TSC22D2, TSC22D3, TSEN15, TSEN34, TSFM, TSG101, TSLIG3C, TSPO, TTC12, TTC27, TTC29, TTC4, TTC7A, TTF1, TTI1, TUBA1C, TUBB4B, TUBGCP6, TUT4, TUT7, TVP23C,
TVP23C-CDRT4, TWSG1, TXN2, TXNL1, TYK2, TYW1B, U2AF1L4, UBAP2, UBE2A, UBE2C, UBE2J1, UBE2J2, UBE2M, UBE2O, UBE2V2, UBE3C, UBIAD1, UBN1, UBTD2, UBXN1, UGGT1, ULBP2, ULBP3, UNC119, UNC13B,
UNC5A, URM1, USH1G, USP15, USP25, USP28, USP31, USP32, USP35, USP4, USP45, USP49, USP51, USP8, UTP14A, UTP15, UTP4, VAMP1, VAMP2, VAMP4, VCF1, VCF2, VEZF1, VGLL4, VIRMA,
VMA12, VMA21, VPS13D, VPS16, VPS26A, VPS26C, VPS29, VPS37A, VPS4B, VSNL1, VTA1, VTI1A, VTN, VTRNA2-1, VWA1, WAPL, WASHC2C, WASHC5, WDR17, WDR18, WDR19, WDR20, WDR24, WDR26, WDR31,
WDR44, WDR45B, WDR54, WDR59, WDR93, WDSUB1, WNK4, WNT5A, WNT9A, WRNIP1, WTAP, WWC1, XIAP, XIST, XPNPEP1, XPO4, XPO6, XRCC2, XRCC4, XRCC6, XTBD1, XYLB, YIF1B, YIPF1, YIPF2,
YPEL1, YWHAG, ZBED4, ZBTB1, ZBTB17, ZBTB20, ZBTB26, ZBTB4, ZBTB44, ZC3H3, ZCCHC10, ZDHHC12, ZDHHC5, ZFAND4, ZFAND5, ZFAT, ZFP28, ZFP30, ZFP36L2, ZFP69, ZFP69B, ZFX, ZFYVE16, ZMPSTE24, ZMYM4,
ZMYND10, ZNF121, ZNF16, ZNF174, ZNF180, ZNF189, ZNF202, ZNF211, ZNF213, ZNF215, ZNF221, ZNF234, ZNF248, ZNF251, ZNF277, ZNF28, ZNF287, ZNF292, ZNF318, ZNF322, ZNF324B, ZNF33B, ZNF347, ZNF354A, ZNF396,
ZNF397, ZNF425, ZNF438, ZNF444, ZNF445, ZNF45, ZNF451, ZNF461, ZNF470, ZNF48, ZNF500, ZNF521, ZNF527, ZNF530, ZNF548, ZNF572, ZNF577, ZNF584, ZNF624, ZNF677, ZNF678, ZNF69, ZNF70, ZNF700, ZNF71,
ZNF710, ZNF747, ZNF76, ZNF778, ZNF781, ZNF784, ZNF790, ZNF805, ZNF808, ZNF813, ZNF816, ZNF816-ZNF321P, ZNF823, ZNF837, ZNF841, ZNF843, ZNF875, ZNHIT2, ZNHIT3, ZRANB3, ZSCAN1, ZSCAN2, ZSCAN21, ZSWIM7, ZYX
